Gene set: Diabetes Mellitus, Type 2
Species: Homo sapiens
Database: Enrichr library PhenGenI Association 2021
Set type: genes mapped to variants associated with a trait
Resource: https://www.ncbi.nlm.nih.gov/gap/phegeni

Genes (416):
ABHD17AP4, ABRA, ACHE, ACMSD, ACP7, ADAMTS18, ADAMTS20, ADAMTS9-AS2, ADCY5, ADH5P4, AGR2, AGR3, AK5, AKAIN1, ALKAL2, ANK1, ANXA2, ANXA5, AP3S2, ARAP1, ARF4P4, ARHGAP26, ARL15, ARMS2, ARPIN-AP3S2,
ASB3, ASCL2, ATP10B, ATP5PBP6, ATP8A1, BCL6, BCL9, BECN1, C2CD4B, C5orf67, CAMK1D, CAPN13, CASP3P1, CCDC102A, CCDC60, CCDC9B, CCN4, CCNE2, CCNQ, CDC123, CDKAL1, CDKN2B-AS1, CHCHD2P9, CLEC14A, CLMB,
CMIP, CNBD1, CNTD1, COBLL1, COMMD7, CORO1C, COXFA4P2, CPA6, CPPED1, CR2, CRHR2, CRTAC1, CTBP1, CTH, CUX2, CYP46A4P, DAAM1, DCD, DCDC2C, DCHS2, DDOST, DGKB, DLK1, DMRTA1, DNER,
DOK2, DUSP9, EIF2S2P7, EIF3EP3, EIF3IP1, EML2-AS1, ENSAP1, EPHB1, EXOC6, F3, FABP5P10, FAF1, FAH, FAM241B, FBXO33, FGFR3P1, FITM2, FMO4, FREM2, FSCN3, FTCDNL1, FTLP7, FTO, GABRA4, GABRB2,
GALNT14, GCC1, GCK, GCKR, GINS2, GIPR, GLIS3, GPR45, GPSM1, GRK5, GSTM5P1, GYG1P2, HDAC9, HECTD4, HECW1, HHEX, HIGD1AP2, HIGD1C, HIPK2, HLA-DQA1, HLA-DQB1, HMG20A, HMGA2, HMGB1P1, HMGB1P46,
HMGN1P22, HNF1A, HNF1A-AS1, HNF1B, HNF4A, HNRNPKP3, HS6ST1, HSP90AB7P, HUNK, IDE, IGF2BP2, IL23R, INAFM2, INS-IGF2, INTS8, IPCEF1, ISCA2, JAZF1, KATNBL1P2, KBTBD8, KCNA10, KCNA2, KCNA5, KCNJ11, KCNK16,
KCNK17, KCNQ1, KCNQ1OT1, KCTD4, KIF11, KLF14, KLHL42, KRT18P24, KRT18P48, KRT8P1, LAMA1, LGMNP1, LGR5, LIMS2, LINC00159, LINC00348, LINC00523, LINC00709, LINC00824, LINC00900, LINC00977, LINC01080, LINC01339, LINC01344, LINC01512,
LINC02903, LINGO2, LOC100129940, LOC101927359, LOC101927502, LOC101927736, LOC101927770, LOC101928037, LOC101928114, LOC101928423, LOC101929633, LOC102725019, LOC642696, LOC646736, LOC727896, LPIN2, LPP-AS2, LRFN5, LRTM1, LY86, LY86-AS1, MACROD2, MACROD2-AS1, MAEA, MAF,
MAP3K1, MAP3K13, MARCHF1, MAST4, MATN1, MC4R, MED6P1, MESTP2, MESTP4, MIR136, MIR29A, MIR3678, MIR3910-1, MIR3941, MIR432, MIR4431, MIR4432, MIR4686, MIR486-1, MIR548AQ, MIR5702, MIR7848, MPHOSPH9, MRM3, MRPS33,
MRPS33P1, MRPS36P5, MRPS9, MTCL1P1, MTND5P21, MTNR1B, MUSK, MYL2, MYT1L, NECTIN2, NFYAP1, NKX6-3, NOTCH2, NPM1P47, NTF3, NUFIP1P1, NXN, NYAP2, OAS1, OAS3, OASL, OPRM1, OR13Z3P, OR6R2P, OSBPL1A,
PABPC4, PAICSP2, PALLD, PALM2AKAP2, PAX4, PCBD2, PCDH10, PCNX2, PEPD, PEX5L, PGAM1P1, PIEZO2, PLB1, PLK2, PLS1, POM121L4P, PON2, POU5F1, PPARD, PPARG, PPIAP14, PPIAP17, PPIGP1, PPP2R3A, PRC1,
PRC1-AS1, PRELID1P1, PRICKLE2-AS1, PRKCA, PROX1-AS1, PSMD6, PTHLH, PTMAP5, PTPRD, PTPRG, PTPRU, R3HDML, RAB7B, RASGRP1, RBM38, RBMS1, RBMS3-AS2, RBMS3-AS3, RBMX2P4, RCCD1, RGS7, RHOU, RIMKLBP2, RNA5SP103, RNA5SP220,
RNA5SP431, RNA5SP94, RND3, RNF6, RNU4-10P, RNU7-57P, RNU7-89P, RPL11P3, RPL12P33, RPL19P16, RPL21P41, RPL24P7, RPL26P19, RPL26P21, RPL28P3, RPL30P8, RPL32P16, RPL35AP3, RPL5P26, RPL9P23, RPS12P11, RPS12P15, RPS14P6, RPS27AP11, RPS27P20,
RPS3AP18, RPS3AP42, RPS3AP49, RPSAP52, RREB1, RRN3P2, RTL1, SALL4P5, SDHAF4, SEPHS1P6, SETBP1, SFRP2, SGCD, SGCG, SHB, SINHCAF, SLC13A1, SLC16A11, SLC16A13, SLC26A9, SLC30A8, SLC35D3, SMARCE1P2, SMIM43, SNHG28,
SNX29P2, SORCS2, SPRY2, SRBD1, SRR, SSR1, ST6GAL1, STARD10, STIMATE-MUSTN1, SULT4A1, SVEP1, SYK, SYNE1, TBX18, TCERG1L, TCF7L2, TGFBR2, TGFBR3, THADA, TIMP4, TLE1, TMEM108, TMEM132D, TMEM163, TMEM175,
TMEM178B, TMEM18, TMEM233, TMEM45B, TMEM94, TNRC6A, TP53INP1, TPT1, TRA2B, TRABD2B, TRMT9B, TSPAN8, UBA52P6, UBE2E2, UBE2E2-DT, UBR5, VDAC1P5, VEGFA, VN2R10P, VPS26A, VPS33B, VRK2, VSIG10, WDR11, WFS1,
WNT5A, YAP1P3, ZBED3-AS1, ZBTB20, ZBTB38, ZC3H11B, ZDHHC20P2, ZFAND3, ZFAND6, ZMIZ1, ZNF608, ZNF648, ZNF665, ZNF800, ZPLD1, ZSCAN20
